# inductive cell-cell signaling (GO:0031129)

Organism: Mus musculus
Source: miEAA, GO Annotations indirect mature

microRNAs (4):
- mmu-miR-1192
- mmu-miR-26a-5p
- mmu-miR-3065-5p
- mmu-miR-495-3p
